Organism: Homo sapiens
Source: GenCC gene-disease validity submissions

Genes (1):
- POLR3A (RNA polymerase III subunit A): supportive (autosomal recessive, Orphanet) PMID:20640464

Disease: tremor-ataxia-central hypomyelination syndrome
Identifier: MONDO:0018656
